Parabrachial nucleus, lateral division, superior lateral part
Mus musculus (genes given as human orthologs), Harmonizome dataset Allen Brain Atlas Adult Mouse Brain Tissue Gene Expression Profiles

Set type: tissue
Association: gene-tissue associations by differential expression of gene across tissues
Measurement: gene expression by in situ hybridization

High expression (370):
ME1, CRYGB, TAMM41, FAM221B, PEG3, RPGRIP1L, WDFY2, BTNL9, KLK10, DRD5, UBE3D, LPCAT2, CSF3R, SHROOM4, FIRRM, SUN3, TACR2, ZNF526, VSX1, C3AR1, CXXC4, POLG2, COXFA4L2, NEK3, DDX51,
H2BW2, DHX35, CCT7, SPAG11B, TVP23A, EXOSC5, GGPS1, RAD21, C8A, SIMC1, OAS2, SMIM1, WASHC4, IL12A, CECR2, LRRC75B, STAG2, CITED1, LRRC24, RPS20, PHF8, C5orf63, CERS1, LPCAT1, TSKS,
RECQL, NEUROD4, FEN1, TMEM86B, RPS4Y1, SPX, FAM151B, NHEJ1, ZFP90, POR, CRYGN, GJD3, S100A14, FLII, RWDD1, ADIPOR1, PEDS1, DUSP22, BRIX1, FAM181B, KCNK5, PNCK, PHTF1, TMX4, PCDHGB3,
PWWP2B, DCAF15, ZNF449, WTAP, DIAPH1, FTO, NAP1L5, TCF7L1, PSIP1, ERRFI1, VIRMA, SARNP, CAD, OGG1, TMCO6, LILRB4, RUFY1, SALL2, BUD23, PHF1, GTPBP4, ZNF235, GEMIN8, FERMT1, OR4B1,
APOH, MOGS, HTRA2, WDR41, XKR6, TNKS, CIP2A, TMIE, RC3H1, NINL, SLC7A6, GLB1, PBK, PPL, OR51D1, FCHSD2, ZIK1, HMGCLL1, ATP6V1G3, AIDA, PTX3, HMCN1, MED12L, SPEM1, ITGA8,
FAT1, UBE2C, EIF4A2, STBD1, APLN, BTBD2, NUP54, IFT43, IRX4, PARD3B, ZNF592, COMMD7, FBXO5, POMT1, C19orf81, CBX1, RPS18, ZNF189, RAC3, TMEM150B, CXCR3, RPAIN, USF3, ATP6V1B1, PCYT2,
USP6NL, MAPKBP1, RIMKLB, GIP, ZNF551, TPD52L3, IQCB1, DTWD2, RUVBL2, TEX56P, PAX5, ABCA1, PKMYT1, SPCS1, MTERF3, ERH, ZNF329, SIX6, RICTOR, S100A13, TIMM9, RRN3, NOP14, PDRG1, RAB9B,
AP1M2, HTRA4, REL, LRRIQ4, ATXN3, ARHGAP15, SH3RF2, PER3, ADGRG6, SMARCAL1, PABPC1L, MUTYH, FBXL17, RRAS, HEATR5B, PRPF8, COL1A2, POU2AF2, RPL13, MAN2C1, AGK, SPIN1, ZCCHC2, PLXNA1, MRE11,
TMEM95, EPHB1, ANAPC1, PHETA2, ARL4C, TYR, SMARCC1, LEPR, BTBD7, CYB5R2, TMEM60, AREG, PREP, GPR149, NAXE, GPR176, TBC1D5, GPR39, POLR3D, RNMT, ALG5, KRT14, ARFRP1, CYGB, NUP210L,
BEST1, TMEM71, MMS22L, METTL16, ALG14, WBP2NL, SETD1A, HCFC1R1, SLC29A2, SENP8, TXNL4A, SEM1, IFTAP, AP1S2, PIGG, ZNF483, WIPI2, TMEM102, NSUN4, RUNDC3B, BCHE, SAFB2, TOP1MT, QTRT2, TNFAIP8,
CKAP5, IGSF10, TMEM132C, ZNF219, CEP295, DNAI2, DHTKD1, BLOC1S5, TRAF1, ZNF667, HNRNPR, NIPAL1, MCOLN3, SLC39A7, PRSS57, PTPRC, IKBIP, SAXO6, CFAP184, KLHL14, GALNT5, ZFP92, BEGAIN, HELB, SIRT1,
GPLD1, CEP290, TFCP2L1, TMX3, SEMA7A, PCP2, CFAP69, HJV, PLXDC1, CCDC87, IFT122, GDPD1, STC2, SQLE, RNF112, ZNF266, WDR54, BRWD3, RNF113A, BNIP5, KCTD4, LIF, CTPS2, NFKBIB, LIN28A,
FAM3B, GPR180, SARS2, FAABTP, GNAT1, HPSE, IL33R, TSEN15, GLYR1, SLC9B2, DVL1, LOC390937, AQP2, CASQ2, NEK2, PNRC1, SGF29, PTRH1, TYRP1, FHIT, RAB40B, TNFRSF14, AMIGO3, MAGEA11, EGFLAM,
SCAMP1, EN2, CCL3L3, PCDHGB4, FCHSD1, CENPC, KCNMB2, NFATC2, TNNI3, USP9X, ARHGEF18, DYNLT1, LVRN, ZNF787, LTB, CPT1B, RRP1B, MAX, TXNRD1, PRICKLE3, FSAF1, RFT1, EPB41L4A, MUSTN1, ZC3HAV1,
ITGA9, AFF4, NSD2, CEP76, SNRPD1, FCRL1, CDK12, ERN1, PRR14L, CRISPLD2, RGL2, CLEC10A, BLOC1S6, RASA3, RARS2, HSDL1, UFD1, EIF4E, UPK2, ODF2

Low expression (307):
GEMIN5, ALG9, PDC, C10orf62, NKAIN2, CCDC182, PPP1CA, SURF6, ARHGAP30, RASSF7, PHF7, SMTNL2, OR2T6, SH3RF3, TIPARP, CLEC4G, SSPN, AP5M1, JMJD4, MPG, PIGW, SLC25A32, ACTRT3, GP6, ZXDC,
SLC26A2, C12orf60, ANXA13, TMEM209, G6PC1, OR4C45, TEX44, PKD1L2, AP3B1, SLC12A7, GLMP, CSRNP2, TAPBPL, CCT6B, TWF2, TIMM22, SEC16A, CCNJ, SHMT1, CNOT8, ABL2, SLC16A10, SEC63, CCS, KDF1,
HDGFL2, NRARP, CETN3, ACVR1C, CARM1, SLC4A1, THRB, PCGF1, KLHL32, FAM53A, SIM1, STMND1, ZFP3, C19orf25, IFT56, VPS16, ISY1-RAB43, DDIAS, PLA2G3, IBA57, MICAL1, CTSK, DNAJC17, BEND3, IGSF6,
NEURL2, TRPM6, BHLHA15, DMBT1, NAA60, CIAO3, ARG1, C20orf141, VPS54, CINP, KLHL34, TMEM248, PLAC1, HNRNPF, NPM3, ZFP42, IL4, TLR9, GALNT4, LIG4, FARS2, ZC3H12B, ILF2, ARHGAP25, VPS4A,
TARM1, HAO2, C4orf17, LRRC57, LEP, PLPP2, QPRT, HOXB6, C6orf15, RHEBL1, GLIPR2, TMEM114, ZDHHC5, FZD2, CXCL17, PARD3, DNASE2, RNF2, AZIN1, ZNF697, GAS2L3, TSPAN33, DPYD, POU2AF3, VKORC1,
SFXN2, EFCAB7, EYA2, CYP3A5, PRDM9, DNAH2, RTCB, TIPE1, USB1, SNRPD2, IFI35, MPZL2, MMRN1, PPP2R1B, LPXN, NOP16, FANCB, GBP6, THUMPD1, C1D, TWSG1, LYG2, NECTIN2, KDM8, SULT1C2,
TOR4A, MIA2, REG1A, ANKRD28, DPEP2, MTMR6, ZNF292, CIMAP1C, WIPF1, LOC102723899, ADAMTS20, ZMYND8, CNOT6L, RIOK1, WDR74, HOXA7, DDX3X, TAP2, TCEANC, DEPTOR, UBE2Z, FTCD, ULBP1, SLC35B3, EEFSEC,
HYAL1, GMNC, TMEM53, FOXG1, CLCC1, OR6F1, TRAK2, FBXL6, PEX11A, MTMR10, C11orf24, SGIP1, RAMP2, IRF4, BCL2L2, MIOS, TAB2, ARL14, PTGR1, PNLIPRP1, UTP25, SPATA7, POC1A, NOC2L, MICU2,
TPP2, MRPL27, TRIB3, TAS2R40, SRSF11, PGK2, METTL22, COMMD3-BMI1, SERP1, REC114, CD86, CASP8AP2, GRHPR, OR2T1, CLYBL, H4C16, RCC1L, UCHL5, RAD54L, OR1L6, SLTM, PTGFR, ZSCAN12, SEH1L, EGR4,
GAS2L1, IFIT1B, GCNT2, SPMIP5, CIB3, CASP7, WDR12, MTRF1L, CCNH, POGLUT2, UBQLNL, ZDHHC6, CDC42EP5, COX4I2, GTF3C5, PRPF38B, KPRP, TNPO3, ADAMTS6, RTL4, RAD51AP1, ACAP2, EIF4ENIF1, RPP40, CDH1,
VSTM4, CWC22, GPA33, MRPS23, SRPX, BDKRB2, EPB42, NXN, BPIFB2, MGAT1, GATA6, ATF3, MTARC2, ZDHHC21, RAMP1, EXOC7, SFT2D2, PIK3R4, PRPF40B, MKRN1, EIF4EBP3, OTOL1, GEMIN4, ARID5A, MICOS10,
LARP1, RPL22, EVI2B, MC3R, CLHC1, ELMO3, PGAM1, PELI1, ARL5B, RPL3L, ZNF691, GALC, IZUMO1R, SLC23A1, CDC14B, LANCL2, CD46, CCDC117, HTR2B, NARS2, ARL6, UQCRQ, EXO5, PSMB8, MFSD2B,
ACKR2, A3GALT2, CAPN9, PCK1, RMND1, PPIH, RNF144B
